Gene set: ERO1LB
Species: Homo sapiens
Database: Enrichr library BioPlex 2017
Set type: proteins that physically interact with the named protein or belong to its complex
Resource: http://bioplex.hms.harvard.edu/

Genes (13):
ERP44 ERO1A HEPACAM2 FBXO6 LYZL1 ATP4A UST PLA2G10 PTPRK SCGB2A2 LYZL2 NECTIN3 FBXO2
